# ACETYLDIGITOXIN

Organism: Homo sapiens
Source: Harmonizome dataset DGIdb Drug Targets 2026
Set type: drug
Association: protein-drug associations by data aggregation and curation
Measurement: association by data aggregation

Genes (8):
- ATP1A1 (ATPase Na+/K+ transporting subunit alpha 1)
- ATP1A4 (ATPase Na+/K+ transporting subunit alpha 4)
- ATP1A3 (ATPase Na+/K+ transporting subunit alpha 3)
- ATP1B2 (ATPase Na+/K+ transporting subunit beta 2)
- ATP1B3 (ATPase Na+/K+ transporting subunit beta 3)
- ATP1B1 (ATPase Na+/K+ transporting subunit beta 1)
- FXYD2 (FXYD domain containing ion transport regulator 2)
- ATP1A2 (ATPase Na+/K+ transporting subunit alpha 2)

Link: https://dgidb.org/results?searchType=drug&searchTerms=ACETYLDIGITOXIN
